Organism: Homo sapiens
Source: miEAA, GO Annotations indirect mature

microRNAs (65):
hsa-miR-299-3p, hsa-miR-34b-5p, hsa-miR-6893-5p, hsa-miR-6839-3p, hsa-miR-449c-5p, hsa-miR-423-3p, hsa-miR-32-5p, hsa-miR-6748-5p, hsa-miR-940, hsa-miR-218-5p, hsa-miR-93-5p, hsa-miR-6823-5p, hsa-miR-629-5p, hsa-miR-2682-5p, hsa-miR-4791, hsa-miR-3134, hsa-miR-195-3p, hsa-miR-4735-5p, hsa-miR-142-3p, hsa-miR-548aj-3p, hsa-miR-4682, hsa-miR-510-5p, hsa-miR-4639-5p, hsa-miR-6759-5p, hsa-miR-3907,
hsa-miR-92b-3p, hsa-miR-192-5p, hsa-miR-367-3p, hsa-miR-137-3p, hsa-miR-4719, hsa-miR-4775, hsa-miR-1910-3p, hsa-miR-6793-5p, hsa-miR-590-3p, hsa-miR-548am-3p, hsa-miR-3200-5p, hsa-miR-548aq-3p, hsa-miR-92a-3p, hsa-miR-25-3p, hsa-miR-4424, hsa-miR-411-5p, hsa-miR-578, hsa-miR-6511a-5p, hsa-miR-215-5p, hsa-miR-1305, hsa-miR-8066, hsa-miR-106b-3p, hsa-miR-3201, hsa-miR-6808-5p, hsa-miR-582-5p,
hsa-miR-548ah-3p, hsa-miR-2392, hsa-miR-6074, hsa-miR-1266-5p, hsa-miR-548ae-3p, hsa-miR-4518, hsa-miR-101-3p, hsa-miR-299-5p, hsa-miR-548j-3p, hsa-miR-519d-5p, hsa-miR-4318, hsa-miR-548x-3p, hsa-miR-363-3p, hsa-miR-16-2-3p, hsa-miR-4423-3p

microRNA set: SMC family protein binding (GO:0043221)
